zinc ion import across plasma membrane
Saccharomyces cerevisiae S288C, Gene Ontology annotations

The directed movement of zinc(2+) ions from outside of a cell, across the plasma membrane and into the cytosol.

Identifier: GO:0071578
Synonyms: zinc II ion plasma membrane import; zinc II ion transmembrane import; zinc import; zinc ion import into cell; zinc uptake
Parent terms: is a zinc ion transmembrane transport; is a inorganic cation import across plasma membrane
Aspect: biological process
Evidence codes: IBA biological aspect of ancestor; IMP mutant phenotype

Genes annotated directly (2):
- ZRT1 (high-affinity Zn(2+) transporter ZRT1): involved in, IMP PMID:8637895; IBA
- ZRT2 (low-affinity Zn(2+) transporter ZRT2): involved in, IMP PMID:8798516; IBA
